PMC4873813 F2
Homo sapiens, Enrichr library PFOCR Pathways 2023

Study: PMC4873813
Set type: genes read from a pathway figure of a published paper
Resource: https://pfocr.wikipathways.org/

Genes (11):
- CPT1B (carnitine palmitoyltransferase 1B)
- CD36 (CD36 molecule (CD36 blood group))
- MTOR (mechanistic target of rapamycin kinase)
- IRS1 (insulin receptor substrate 1)
- AKT2 (AKT serine/threonine kinase 2)
- INS (insulin)
- INS2
- IL6 (interleukin 6)
- INSR (insulin receptor)
- SOCS3 (suppressor of cytokine signaling 3)
- STAT3 (signal transducer and activator of transcription 3)
